Set: regulation of receptor internalization (GO:0002090)
Species: Danio rerio
Database: FishEnrichr library GO Biological Process GeneRIF Predicted zscore
Set type: genes predicted for the term from their co-expression with genes already linked to it

Genes (93):
nog1, epha4a, lamb1a, nr2f1a, dlx3b, gli1, bmp2a, zbtb16a, tfap2a, ewsr1a, pard6gb, ascl1a, col1a1b, itga8, dbx1b, wls, cyp26b1, pitx3, foxc1b, cemip2, fzd2, cav1, akt2, cdkn1ca, fzd7a,
rpl36, sparc, ephb4b, plod1a, smo, greb1, hes1, tp63, wnt5b, cdon, ackr3b, naca, pcdh18b, gpc4, yap1, meis1b, gli2b, gli2a, selenon, jam3b, ccndx, cdh2, rpl22, col18a1a, atoh1a,
hoxd4a, sox9a, efnb2b, dusp6, sulf1, frem1b, her8a, fgfr1a, igf2bp1, serpinh1b, mdka, neurog1, jupa, ajuba, hapln1a, cyp26c1, crabp2a, meis3, col2a1b, dlc, col4a5, notch3, dld, sec31a, ascl1b,
krt8, inppl1a, amotl2a, col4a6, sox21a, arf1, boc, id1, fgfr2, isl2a, foxc1a, sdc2, dlx5a, smad1, net1, ybx1, fbn3, creb3l2
